# M.vrpaapp nucleus

Organism: Caenorhabditis elegans
Source: Alliance of Genome Resources curated wild-type expression

nucleus of pedigree M.vrpaapp

Genes expressed here (1):
- sem-2 (Transcription factor sem-2): (Nematoda Life Stage, in situ reporter) PMID:21307099

Identifier: WBbt:0002239
Parent terms: is a continuant; is a nucleus; is a Nucleus; part of M.vrpaapp
